# ChIP_SUZ12_16625203

Organism: Homo sapiens
Source: Harmonizome dataset ESCAPE Omics Signatures of Genes and Proteins for Stem Cells
Set type: PubMedID
Association: gene-PubMedID associations by PubMedID of publication reporting gene signature
Measurement: association by data aggregation

Genes (1171):
ABCA4, ABCA5, ABCB1, ABHD15, ABHD3, ABHD6, ABTB2, ADAM10, ADAM12, ADAMTS1, ADAMTS18, ADAMTS19, ADAMTS2, ADAMTS20, ADAMTS5, ADARB2, ADCY2, ADCY8, ADCY9, ADCYAP1R1, ADD2, ADGRA2, ADGRB2, ADM, ADORA1,
ADORA3, ADRA1A, ADRA1D, ADRA2B, ADRB1, AEBP1, AGBL2, AJM1, ALDH1A2, ALK, ALOX12B, ALOX15, ALX3, ALX4, AMER2, ANGPT1, ANKH, ANKRD33B, ANO5, ANTXR1, ANTXR2, AP3S1, APBA2, APP, AR,
ARG2, ARHGAP20, ARHGAP31, ARSB, ARX, ASB13, ASB3, ASCL1, ASIC1, ASPHD2, ASTN2, ATF3, ATG9B, ATOH1, ATOH8, ATP12A, ATXN1, AVP, AVPR1A, B3GAT2, B4GALNT1, B4GALNT2, BACE2, BACH2, BAIAP2L1,
BARHL1, BARHL2, BARX1, BARX2, BCAN, BCL11A, BCL2L11, BCL6B, BDKRB2, BDNF, BEND7, BHLHA9, BHLHE22, BHLHE23, BHLHE41, BICC1, BMI1, BMP2K, BMP3, BMP4, BMP6, BMP7, BMP8A, BMPER, BRINP1,
BTG3, BTN1A1, C14orf39, C1orf115, C1QL1, C1QL3, C1QTNF4, C2orf81, C3orf70, CA11, CA4, CA5B, CA7, CABP7, CACNA1E, CACNA1G, CACNA2D3, CACNB3, CACNG4, CADM3, CADPS2, CALCA, CALN1, CALY, CAMK1D,
CAMK2D, CAMKK1, CARD10, CASKIN1, CASP12, CASR, CAV1, CAVIN1, CBLN2, CBLN4, CBS, CBX2, CBX4, CBX8, CCBE1, CCER1, CCKBR, CCND2, CCR10, CCR9, CCSER1, CD14, CD24, CD70, CD82,
CD83, CDC50B, CDC6, CDH11, CDH13, CDH2, CDH20, CDH22, CDH4, CDH8, CDK14, CDK5R2, CDKN2A, CDKN2C, CDS1, CDX2, CEBPA, CELF4, CELSR2, CGAS, CH25H, CHCHD2, CHGB, CHRD, CHST11,
CHST15, CHST2, CHST8, CIMAP1B, CLDN23, CLIC6, CLMP, CLSTN1, CNIH3, CNN3, CNPPD1, CNR1, CNTFR, CNTNAP1, COCH, COL12A1, COL15A1, COL19A1, COL26A1, COL27A1, COL2A1, COL4A1, COL4A2, COL8A2, COLEC12,
COMP, CORIN, CPNE7, CRABP1, CREB1, CRHBP, CRHR1, CRMP1, CRTC3, CRYBA2, CTIF, CUEDC1, CWH43, CX3CL1, CXCL12, CXCL14, CXCL16, CXCL5, CXCR4, CXXC4, CYGB, CYP1B1, CYP24A1, CYP26A1, CYP27B1,
DAAM2, DACH1, DACT1, DBX1, DCC, DCDC2, DENND5B, DGAT2, DIO3, DIPK1C, DISC1, DKK1, DKK2, DLK1, DLL1, DLL4, DLX1, DLX2, DLX3, DLX4, DMBX1, DMRT2, DMRT3, DMRTA1, DMRTA2,
DNAJA4, DNAJB3P, DNAJC22, DPF3, DPP10, DPYSL4, DPYSL5, DRD4, DRGX, DTX3L, DUOXA1, DUOXA2, DUSP14, DUSP2, DUSP26, DUSP7, EBF1, EBF2, EBF3, EBF4, ECPAS, EDARADD, EDN1, EEF1A2, EEPD1,
EFHD1, EFNA5, EFNB2, EFR3A, EGFLAM, EGFR, EGR2, EGR3, EGR4, ELFN1, ELOVL4, EMILIN2, EMILIN3, EN1, EN2, ENO2, ENPP1, EOMES, EPAS1, EPB41L4B, EPC2, EPHA5, EPHA7, EPHA8, EPHB1,
ERLEC1, ERP29, ESPN, ESRP2, ESX1, ESYT3, ETNK2, EVA1A, EVX1, EVX2, FAAH, FAM110C, FAM110D, FAM171B, FAM204A, FAM241A, FAM78A, FAXC, FBLN7, FBN1, FBN2, FEV, FEZF2, FFAR4, FGF11,
FGF18, FGF19, FGF20, FGF3, FGF5, FGF8, FGF9, FGFR3, FGFRL1, FGL2, FHL2, FJX1, FLI1, FLRT2, FLT1, FLT3, FLT4, FNDC4, FOXA1, FOXA2, FOXB2, FOXC1, FOXC2, FOXD1, FOXD4,
FOXE1, FOXE3, FOXF1, FOXF2, FOXL2, FOXQ1, FRAS1, FRAT1, FRMD6, FRZB, FST, FSTL4, FXYD7, FZD1, FZD10, FZD2, FZD3, FZD6, FZD7, FZD8, GAB1, GAB2, GABRA1, GABRA2, GABRA4,
GABRA5, GABRB1, GABRB2, GABRG3, GAD2, GADD45G, GALNT12, GALNT17, GALNT18, GALNT3, GALNT6, GATA3, GATA4, GATA5, GATA6, GBX2, GCGR, GDF10, GDF6, GDF7, GDNF, GFRA1, GFRA2, GGN, GHSR,
GJA9, GJB2, GLRB, GNAL, GNAO1, GOLIM4, GP5, GPAT3, GPC5, GPHN, GPR12, GPR149, GPR150, GPR26, GPR6, GPR83, GPRC5B, GPSM2, GRAMD1B, GREM2, GRHL2, GRIA2, GRID1, GRID2IP, GRIK1,
GRIK2, GRIN2A, GRIN2C, GRK4, GRM1, GRM3, GRM7, GRP, GSC, GSC2, GSDMC, GSTM5, GSX1, GSX2, GUCY2EP, H2AC1, H2BC1, H2BC3, HAND1, HAPLN4, HDGFL3, HECTD2, HECW2, HELT, HES1,
HES5, HES7, HEY2, HEYL, HHEX, HHIP, HIC1, HIP1, HIPK2, HIVEP3, HLA-A, HLX, HMGA2, HMX1, HMX2, HMX3, HOXA1, HOXA10, HOXA11, HOXA13, HOXA2, HOXA3, HOXA4, HOXA5, HOXA6,
HOXB1, HOXB13, HOXB2, HOXB3, HOXB4, HOXB6, HOXB7, HOXB8, HOXC10, HOXC12, HOXC4, HOXC5, HOXC6, HOXC9, HOXD10, HOXD11, HOXD13, HOXD9, HPCAL4, HPSE, HR, HS3ST1, HS3ST3B1, HS6ST3, HSD17B1,
HSF4, HSPA1A, HSPA1B, HSPA1L, HTR1A, HTR1B, HTR1F, HTR5BP, HTR6, HTR7, HTRA1, ID3, IER5, IFNLR1, IGDCC3, IGF1, IGF2, IGFBP4, IGFBP5, IGFBP6, IGFBPL1, IGSF21, IHH, IL15RA, IL17RA,
IL6R, INSM1, INSM2, IRF2, IRF4, IRF5, IRS4, IRX1, IRX2, IRX3, IRX4, IRX5, ISL1, ISL2, ISLR2, ITGA7, ITPKA, ITPR2, JPH1, JUN, KAZALD1, KBTBD12, KBTBD2, KCNA1, KCNA2,
KCNA3, KCNA5, KCNA6, KCNAB2, KCNC4, KCND2, KCNF1, KCNH1, KCNIP4, KCNJ2, KCNJ8, KCNK12, KCNK13, KCNK2, KCNMA1, KCNQ3, KCNS2, KCNS3, KCTD15, KCTD8, KIF1A, KIF26B, KIRREL3, KLF2, KLHL1,
KREMEN2, KRT12, KRT8, KY, KYAT3, LATS2, LEF1, LEPR, LGR5, LHFPL6, LHX2, LHX3, LHX5, LHX6, LHX8, LIMCH1, LMBRD1, LMO1, LMX1A, LMX1B, LOXL3, LPAR3, LPL, LRAT, LRATD1,
LRATD2, LRBA, LRFN5, LRP8, LRRC8C, LRRK1, LRRN1, LRRTM1, LRRTM3, LTB4R2, LTBP2, LTC4S, LUZP2, LY6H, LYPD1, LYPD3, LYZ, LYZL4, MAB21L1, MAB21L2, MACROD2, MAFA, MAFB, MAGEL2, MAN1C1,
MAP3K1, MAP3K21, MAP3K5, MAP7D1, MAPT, MARVELD3, MAST1, MATN4, MC4R, MDGA2, MEF2A, MEGF11, MEIS1, MEOX2, MESP1, METRNL, MFSD2A, MINAR1, MIXL1, MKX, MLLT3, MLXIPL, MMP12, MMP15, MMP16,
MMP17, MMP9, MNX1, MOXD1, MPP2, MPP3, MRC2, MSX1, MSX2, MTCL3, MTNR1B, MYC, MYOD1, NAB2, NAGS, NALF2, NDNF, NEBL, NEFL, NEFM, NEGR1, NELL1, NETO1, NEUROD2, NEUROG1,
NEUROG2, NEUROG3, NFATC1, NFIA, NFIB, NFIC, NFIL3, NFIX, NHLH2, NIBAN1, NID1, NIN, NIPAL4, NKD1, NKD2, NKX1-2, NKX2-2, NKX2-3, NKX2-4, NKX2-5, NKX2-6, NKX2-8, NKX3-2, NKX6-1, NKX6-2,
NMBR, NMNAT2, NOD1, NOG, NOL4, NOP14, NOTUM, NPAS1, NPAS2, NPAS4, NPHP4, NPHS2, NPNT, NPPC, NPR3, NPTX1, NPTX2, NPY, NPY2R, NR2E1, NR2F2, NRN1, NRP1, NRP2, NRROS,
NSG1, NT5E, NTF3, NTN1, NTN4, NTRK1, NTRK2, NTRK3, NTSR2, NXN, NXPH2, OAF, OCLN, OLIG1, OLIG2, OLIG3, ONECUT1, ONECUT2, ONECUT3, OPCML, OPRD1, OR10C1, OR56A3, OSMR, OSR1,
OSR2, OTP, OTX1, OTX2, OVOL1, OVOL2, OXT, P2RX2, P3H2, PAQR4, PAQR9, PARM1, PARP12, PARP9, PAX1, PAX2, PAX3, PAX5, PAX6, PAX7, PAX8, PAX9, PCDH1, PCDH10, PCDH18,
PCDH7, PCDH8, PCDHA2, PCDHA3, PCDHA4, PCDHA6, PCDHA7, PCDHB17P, PCDHB3, PCDHB8, PCDHGA10, PCDHGA11, PCDHGA12, PCDHGA2, PCDHGA3, PCDHGA4, PCDHGA5, PCDHGA8, PCDHGA9, PCDHGB2, PCDHGB5, PCDHGB6, PCDHGB7, PCDHGC3, PCDHGC4,
PCDHGC5, PCSK1, PCSK5, PCSK9, PDE3A, PDE4DIP, PDGFRA, PDIK1L, PDX1, PDZD7, PEG10, PELI2, PENK, PFDN4, PGR, PHACTR1, PHF19, PHF24, PHLDA2, PHLDB1, PHOX2B, PIANP, PIK3AP1, PITX1, PITX3,
PKIB, PKP1, PLBD1, PLCXD3, PLEKHG3, PLK5, PLLP, PLPPR1, PLPPR5, PLXNA4, PLXNC1, PMP22, PNMT, PODXL, PODXL2, POU3F2, POU3F3, POU3F4, POU4F2, POU4F3, PPARA, PPFIA2, PPM1E, PPM1L, PPP1R14C,
PPP2R2C, PRAG1, PRDM1, PRDM16, PRDM8, PRIMA1, PRKAG2, PRKCA, PRKD1, PRKG2, PROK2, PROKR2, PROX1, PRR5L, PRSS12, PTGER3, PTGER4, PTGIR, PTH1R, PTHLH, PTP4A2, PTPN13, PTPRO, PTPRT, PTPRU,
PTX3, PXDC1, PYGB, RAB20, RAB38, RAB6B, RAMP2, RASD1, RASGRF1, RASGRF2, RASSF5, RAX, RBMX, RBP4, RCSD1, REEP1, REL, RELN, REM1, RGL3, RGMA, RGS10, RGS17, RGS2, RGS20,
RGS7BP, RHBDL3, RHEB, RHOD, RHOJ, RIMS2, RIPK4, RIPPLY3, RNF144B, RNF150, RNF220, RNF24, RO60, ROBO2, ROR1, ROR2, RPUSD4, RRS1, RTN4R, RTN4RL1, RTN4RL2, RXRG, RYR2, SAMD14, SAMD5,
SARM1, SCARF2, SCD, SCUBE1, SDC3, SDK2, SEL1L3, SEMA3A, SEMA3C, SEMA3D, SEMA3E, SEMA5B, SEMA6A, SEMA6D, SERINC2, SERPINE2, SEZ6, SEZ6L, SFRP1, SFRP2, SFRP5, SGCE, SGIP1, SGK3, SGPP1,
SH3RF3, SHC3, SHE, SHH, SHOX2, SHTN1, SIDT1, SIM1, SIRAL1, SIX1, SIX2, SIX3, SIX6, SKOR1, SLC10A7, SLC13A5, SLC16A11, SLC16A2, SLC16A9, SLC17A6, SLC17A7, SLC1A6, SLC22A3, SLC22A4, SLC24A2,
SLC25A21, SLC30A2, SLC30A3, SLC32A1, SLC34A2, SLC35F1, SLC38A3, SLC5A12, SLC6A2, SLC6A4, SLC7A10, SLC7A8, SLC9A9, SLCO1C1, SLCO2A1, SLCO3A1, SLFN5, SLIT2, SLITRK3, SMARCA2, SMO, SMOC2, SMPD1, SNAP91, SNCAIP,
SNPH, SNX33, SOBP, SORCS2, SOWAHB, SOX18, SOX21, SOX7, SOX8, SOX9, SP7, SP8, SPOCK3, SPON1, SPSB1, SPTSSB, SRD5A2, SRMS, SSTR1, SSTR4, ST14, ST6GAL2, ST8SIA2, ST8SIA3, ST8SIA4,
ST8SIA6, STAC, STAC2, STEAP4, STK10, STK32B, STK32C, STXBP6, SUSD6, SVEP1, SYCP1, SYN2, SYNPO2L, SYT10, TACSTD2, TAFA3, TAL1, TAL2, TAP2, TBR1, TBX15, TBX18, TBX2, TBX20, TBX3,
TBX4, TBX5, TCF21, TDRD6, TEC, TFAP2B, TFAP2C, TFAP2D, TFAP2E, TGFB1, TGFB2, TGFBR1, THBD, THPO, THSD7B, THY1, TIAM2, TLCD4, TLL1, TLX1, TLX2, TLX3, TM6SF1, TMEFF2, TMEM114,
TMEM116, TMEM121B, TMEM132E, TMEM163, TMEM178A, TMEM215, TMEM229A, TMOD2, TMPRSS2, TMTC1, TNFAIP2, TNFRSF11A, TNFRSF19, TNFRSF1B, TNFSF11, TNRC18, TOX, TP73, TPM1, TPM2, TPPP, TRAF4, TRAF5, TRHDE, TRIL,
TRIM44, TRIM50, TRIM65, TRIM9, TRPC4, TRPC5, TRPC6, TRPV4, TSHZ1, TTC39C, TUBB4A, TULP1, TWIST2, U2AF2, UBASH3B, UBE2J1, UBE2Q2, UCHL5, UCN, UNC13B, UNC5B, UNC5C, UNC5D, UNCX, URI1,
USP44, UST, VAV3, VAX1, VAX2, VGLL2, VIPR1, VOPP1, VSTM2B, VSTM4, VSX1, VSX2, VWC2, WDR54, WLS, WNT1, WNT10A, WNT16, WNT2, WNT2B, WNT3, WNT3A, WNT5A, WNT5B, WNT6,
WNT7A, WNT9B, WRAP73, WT1, YAF2, YBX2, ZAR1, ZBTB46, ZBTB7C, ZC3HAV1, ZC3HAV1L, ZEB2, ZFPM1, ZFPM2, ZIC1, ZIC2, ZIC4, ZMIZ1, ZNF467, ZNF503, ZNRF4

Study: PMID:16625203
